GO term: reactive gliosis
Species: Rattus norvegicus
Database: Gene Ontology annotations
Description: A coordinated response of central nervous system (CNS) glial cells-including astrocytes, microglia, and NG2 glia-to injury, infection, or disease, characterized by changes in gene expression, morphology, proliferation, and extracellular matrix production. Reactive gliosis can range from transient glial activation to the formation of a persistent glial scar border.
Identifier: GO:0150103
Parent terms: is a neuroinflammatory response
Aspect: biological process
Evidence codes: IMP mutant phenotype; ISO sequence orthology

Genes annotated directly (2):
- Itgb1 (integrin subunit beta 1): acts upstream of or within negative effect, ISO
- Myo5a (myosin VA): involved in, IMP PMID:22639889

Genes annotated directly: acts upstream of or within, ISO (5):
Gnat2, Kcnj8, Large1, Pomgnt1, Pomt2
